Geothlypis philadelphia: curated Gene Ontology annotations
Source: UniProt-GOA
Evidence codes: ISS sequence or structural similarity

absorption of visible light (biological process, GO:0016038)
- SWS2 (G-protein coupled receptors family 1 profile domain-containing protein): involved in, ISS
- SWS1 (G-protein coupled receptors family 1 profile domain-containing protein): involved in, ISS
